# PPAN-P2RY11

Organism: Homo sapiens
Source: miEAA, miRTarBase mature

microRNAs (10):
hsa-let-7c-5p, hsa-miR-212-5p, hsa-miR-3177-5p, hsa-miR-3665, hsa-miR-4252, hsa-miR-4497, hsa-miR-4699-5p, hsa-miR-4746-5p, hsa-miR-657, hsa-miR-892a
